Organism: Caenorhabditis elegans
Source: Alliance of Genome Resources disease annotations
Evidence codes: IEA electronic annotation

Associated genes (2):
- ceh-33 (Homeobox protein ceh-33): implicated via orthology, IEA based on SIX1 (Hsa)
- ceh-34 (Homeobox protein ceh-34): implicated via orthology, IEA based on SIX1 (Hsa)

Disease: branchiootic syndrome 3
A branchiootic syndrome that has material basis in heterozygous mutation in the SIX1 gene on chromosome 14q23.
Identifier: DOID:0061210
Synonyms: BOS3; BO Syndrome 3
Parent terms: is a autosomal dominant disease; is a branchiootic syndrome
